Relations of Homo sapiens YAE1 in MSigDB transcription factor motif sets, through Pathway Commons

YAE1 has its expression controlled by BPTF; JUN.